# PMC6330361-mmc3.xlsx-Th17 Vs Th0 Unique Down At 72h-Proteins Detected As Differentially Expressed Between Th17 And Th0 And Down-Regulated In Th17 When Compared To Th0 At 72H Not Detected In 24H

Organism: Homo sapiens
Source: Enrichr library Rummagene signatures
Set type: gene sets mined from supplementary tables of open-access papers
Resource: https://rummagene.com/

Labelled down (50):
- ACSF3 (acyl-CoA synthetase family member 3)
- ACSS1 (acyl-CoA synthetase short chain family member 1)
- ACTBL2 (actin beta like 2)
- ANXA1 (annexin A1)
- APOA2 (apolipoprotein A2)
- ATM (ATM serine/threonine kinase)
- BCKDHA (branched chain keto acid dehydrogenase E1 subunit alpha)
- BUD31 (BUD31 spliceosome associated protein)
- CALCOCO2 (calcium binding and coiled-coil domain 2)
- CASP1 (caspase 1)
- CD3G (CD3 gamma subunit of T-cell receptor complex)
- CEP250 (centrosomal protein 250)
- CHURC1 (churchill domain containing 1)
- CNBP (CCHC-type zinc finger nucleic acid binding protein)
- COQ5 (coenzyme Q5, methyltransferase)
- COQ8A (coenzyme Q8A)
- COX7A2L (cytochrome c oxidase subunit 7A2 like)
- CPD (carboxypeptidase D)
- DBN1 (drebrin 1)
- DDX28 (DEAD-box helicase 28)
- DGKZ (diacylglycerol kinase zeta)
- DUSP11 (dual specificity phosphatase 11)
- EVL (Enah/Vasp-like)
- FSCN1 (fascin actin-bundling protein 1)
- IKZF1 (IKAROS family zinc finger 1)
- IL2RG (interleukin 2 receptor subunit gamma)
- ITM2B (integral membrane protein 2B)
- ITM2C (integral membrane protein 2C)
- NDFIP1 (Nedd4 family interacting protein 1)
- NDFIP2 (Nedd4 family interacting protein 2)
- NOA1 (nitric oxide associated 1)
- NSD2 (nuclear receptor binding SET domain protein 2)
- OCIAD2 (OCIA domain containing 2)
- PCLAF (PCNA clamp associated factor)
- PHF6 (PHD finger protein 6)
- PTPRCAP (protein tyrosine phosphatase receptor type C associated protein)
- RAD18 (RAD18 E3 ubiquitin protein ligase)
- RGS14 (regulator of G protein signaling 14)
- SATB1 (SATB homeobox 1)
- SMAD3 (SMAD family member 3)
- SPOCK2 (SPARC (osteonectin), cwcv and kazal like domains proteoglycan 2)
- TFAP4 (transcription factor AP-4)
- THAP11 (THAP domain containing 11)
- TIMM8B (translocase of inner mitochondrial membrane 8 homolog B)
- TMSB10 (thymosin beta 10)
- UHRF1 (ubiquitin like with PHD and ring finger domains 1)
- VPS37B (VPS37B subunit of ESCRT-I)
- ZC3HAV1L (ZC3HAV1 like)
- ZNF22 (zinc finger protein 22)
- ZNF512 (zinc finger protein 512)

Study: PMC6330361
